Organism: Homo sapiens
Source: Harmonizome dataset COMPARTMENTS Curated Protein Localization Evidence Scores
Set type: cellular component
Association: protein-cellular component associations by integrating evidence from manual literature curation
Measurement: association by literature curation

Genes (79):
- SENP2 (SUMO specific peptidase 2)
- EIF5A (eukaryotic translation initiation factor 5A)
- NTRK1 (neurotrophic receptor tyrosine kinase 1)
- NUP43 (nucleoporin 43)
- NDC1 (NDC1 transmembrane nucleoporin)
- DDX19B (DEAD-box helicase 19B)
- NUP37 (nucleoporin 37)
- NUP205 (nucleoporin 205)
- RANBP2 (RAN binding protein 2)
- NUP88 (nucleoporin 88)
- MVP (major vault protein)
- NUP133 (nucleoporin 133)
- RGPD8 (RANBP2 like and GRIP domain containing 8)
- MX2 (MX dynamin like GTPase 2)
- MYO1C (myosin IC)
- TPR (translocated promoter region, nuclear basket protein)
- XPO7 (exportin 7)
- RANBP17 (RAN binding protein 17)
- GLE1 (GLE1 RNA export mediator)
- SEC13 (SEC13 homolog, nuclear pore and COPII component)
- NUP85 (nucleoporin 85)
- NUP160 (nucleoporin 160)
- C8A (complement C8 alpha chain)
- NUP62 (nucleoporin 62)
- MCM3AP (minichromosome maintenance complex component 3 associated protein)
- NUP93 (nucleoporin 93)
- NUP153 (nucleoporin 153)
- AHCTF1 (AT-hook containing transcription factor 1)
- NUP214 (nucleoporin 214)
- NUP35 (nucleoporin 35)
- SEH1L (SEH1 like nucleoporin)
- NUP42 (nucleoporin 42)
- NUP98 (nucleoporin 98 and 96 precursor)
- AAAS (aladin WD repeat nucleoporin)
- NUP107 (nucleoporin 107)
- RAN (RAN, member RAS oncogene family)
- TNKS (tankyrase)
- KPNB1 (karyopherin subunit beta 1)
- NUP50 (nucleoporin 50)
- VDAC1 (voltage dependent anion channel 1)
- NUTF2 (nuclear transport factor 2)
- RAE1 (ribonucleic acid export 1)
- SNUPN (snurportin 1)
- SUMO1 (small ubiquitin like modifier 1)
- C7 (complement C7)
- BAX (BCL2 associated X, apoptosis regulator)
- BAK1 (BCL2 antagonist/killer 1)
- NUP54 (nucleoporin 54)
- IPO5 (importin 5)
- NXT1 (nuclear transport factor 2 like export factor 1)
- KPNA4 (karyopherin subunit alpha 4)
- KPNA3 (karyopherin subunit alpha 3)
- KPNA1 (karyopherin subunit alpha 1)
- IPO7 (importin 7)
- KPNA5 (karyopherin subunit alpha 5)
- RANGAP1 (Ran GTPase activating protein 1)
- BCL2 (BCL2 apoptosis regulator)
- CD34 (CD34 molecule)
- AGFG1 (ArfGAP with FG repeats 1)
- NUP210 (nucleoporin 210)
- NUP155 (nucleoporin 155)
- C5 (complement C5)
- C8G (complement C8 gamma chain)
- VDAC3 (voltage dependent anion channel 3)
- VDAC2 (voltage dependent anion channel 2)
- C8B (complement C8 beta chain)
- NUP188 (nucleoporin 188)
- POM121 (POM121 transmembrane nucleoporin)
- C9 (complement C9)
- POM121C (POM121 transmembrane nucleoporin C)
- TOMM40L (translocase of outer mitochondrial membrane 40 like)
- DDX19A (DEAD-box helicase 19A)
- EIF5A2 (eukaryotic translation initiation factor 5A2)
- NUP58 (nucleoporin 58)
- TOMM40 (translocase of outer mitochondrial membrane 40)
- C6 (complement C6)
- ENY2 (ENY2 transcription and export complex 2 subunit)
- NXF1 (nuclear RNA export factor 1)
- NUP62CL (nucleoporin 62 C-terminal like)

Gene list: pore complex
Any small opening in a membrane that allows the passage of gases and/or liquids. (Gene Ontology, GO_0046930)
